GO term: chromosome passenger complex
Species: Aspergillus nidulans FGSC A4
Database: Gene Ontology annotations
Description: A eukaryotically conserved protein complex that localizes to kinetochores in early mitosis, the spindle mid-zone in anaphase B and to the telophase midbody. It has been proposed that the passenger complex coordinates various events based on its location to different structures during the course of mitosis. Complex members include the BIR-domain-containing protein Survivin, Aurora kinase, INCENP and Borealin.
Identifier: GO:0032133
Synonyms: chromosomal passenger complex; CPC complex
Parent terms: is a microtubule associated complex
Aspect: cellular component
Evidence codes: IBA biological aspect of ancestor; IEA electronic annotation

Genes annotated directly (3):
- ANIA_00715 (survivin): part of, IBA
- ANIA_05815 (aurora family serine/threonine-protein kinase): part of, IBA; IEA
- ANIA_07578 (uncharacterized protein): part of, IBA
